Organism: Drosophila melanogaster
Source: Alliance of Genome Resources curated wild-type expression

Genes expressed here (1):
- drd (drop dead): (pharate adult stage, immunohistochemistry) PMID:22010830

Further genes annotated to more specific terms (4):
- btl (breathless)
- Nach (nach)
- Oamb (Octopamine receptor in mushroom bodies)
- ppk11 (pickpocket 11)

Structure: pupal tracheal section
Section of the pupal tracheal system. The basic framework (primary trachea) develop using the larval trachea of tracheal metameres 1-5 as a template (Whitten, 1957). But the new branches that develop from this basic framework are limited to the pupal and pharate adult stages have a distinct morphology. New pupal branches appear as many grape-like clusters of tracheoles lying free in the body cavity. Each cluster contains many fine tracheoles, with as many as 100 arising from a single point. Each tracheolar initially cell has a tightly coiled, snail-like tracheolar lumen that uncoils during the pupal period, extending towards and attaching to the developing pharate adult tissues.
Identifier: FBbt:00002956
Parent terms: is a tracheal section; part of pupal tracheal system
Child terms with annotated genes: secondary tracheal branch (4)
